G08293MJ
Homo sapiens, Enrichr library GlyGen Glycosylated Proteins 2022

Set type: proteins carrying a glycan
Resource: https://www.glygen.org/

Genes (56):
- JCHAIN (joining chain of multimeric IgA and IgM)
- FGB (fibrinogen beta chain)
- APOD (apolipoprotein D)
- LAMC1 (laminin subunit gamma 1)
- SERPING1 (serpin family G member 1)
- PLTP (phospholipid transfer protein)
- IGFBP3 (insulin like growth factor binding protein 3)
- AHSG (alpha 2-HS glycoprotein)
- BST1 (bone marrow stromal cell antigen 1)
- ADAMDEC1 (ADAM like decysin 1)
- KNG1 (kininogen 1)
- APOB (apolipoprotein B)
- FN1 (fibronectin 1)
- LAMP1 (lysosome associated membrane protein 1)
- FGFR1 (fibroblast growth factor receptor 1)
- LRG1 (leucine rich alpha-2-glycoprotein 1)
- SERPINA1 (serpin family A member 1)
- PSAP (prosaposin)
- CFI (complement factor I)
- TRPC6 (transient receptor potential cation channel subfamily C member 6)
- HPX (hemopexin)
- ORM1 (orosomucoid 1)
- KLK3 (kallikrein related peptidase 3)
- ACP3 (acid phosphatase 3)
- MAST1 (microtubule associated serine/threonine kinase 1)
- TF (transferrin)
- HRG (histidine rich glycoprotein)
- VTN (vitronectin)
- SERPINA6 (serpin family A member 6)
- SPARC (secreted protein acidic and cysteine rich)
- MMP1 (matrix metallopeptidase 1)
- VWF (von Willebrand factor)
- SCARB2 (scavenger receptor class B member 2)
- CFH (complement factor H)
- FBLN1 (fibulin 1)
- CDH23 (cadherin related 23)
- AGT (angiotensinogen)
- MPO (myeloperoxidase)
- NAV2 (neuron navigator 2)
- HP (haptoglobin)
- MASP1 (MBL associated serine protease 1)
- F2 (coagulation factor II, thrombin)
- ATRN (attractin)
- APOH (apolipoprotein H)
- CLU (clusterin)
- AGRN (agrin)
- AZGP1 (alpha-2-glycoprotein 1, zinc-binding)
- TIMP1 (TIMP metallopeptidase inhibitor 1)
- ACE2 (angiotensin converting enzyme 2)
- LGALS3BP (galectin 3 binding protein)
- KNSTRN (kinetochore localized astrin (SPAG5) binding protein)
- LUM (lumican)
- CP (ceruloplasmin)
- C1QA (complement C1q A chain)
- SMO (smoothened, frizzled class receptor)
- FCGBP (Fc gamma binding protein)
